microRNA set: NONMMUG030728
Species: Mus musculus
Database: miEAA, NPInter mature

microRNAs (17):
- mmu-miR-129-2-3p
- mmu-miR-151-3p
- mmu-miR-154-5p
- mmu-miR-191-5p
- mmu-miR-194-5p
- mmu-miR-216a-5p
- mmu-miR-216b-5p
- mmu-miR-29b-3p
- mmu-miR-29c-3p
- mmu-miR-323-3p
- mmu-miR-338-3p
- mmu-miR-370-3p
- mmu-miR-376b-3p
- mmu-miR-490-3p
- mmu-miR-5127
- mmu-miR-532-5p
- mmu-miR-876-5p
